# WAY-327150

Organism: Homo sapiens
Source: Probes & Drugs

Targets (5):
- CYP1A2 (cytochrome P450 family 1 subfamily A member 2): biochemical pActivity 5.55
- CYP2D6 (cytochrome P450 family 2 subfamily D member 6 (gene/pseudogene)): biochemical pActivity 4.55
- KMT2A (lysine methyltransferase 2A): biochemical pActivity 4.4
- MAPT (microtubule associated protein tau): biochemical pActivity 4.5
- MEN1 (menin 1): biochemical pActivity 4.4
